# mitochondrial ADP transmembrane transport

Organism: Macaca mulatta
Source: Gene Ontology annotations
Aspect: biological process
Evidence codes: IEA electronic annotation

The process in which ADP is transported across a mitochondrial membrane, into or out of the mitochondrion.

Genes annotated directly: involved in, IEA (6):
LOC719811 SLC25A31 SLC25A4 SLC25A41 SLC25A43 SLC25A5

Identifier: GO:0140021
Parent terms: is a ADP transport; is a purine-containing compound transmembrane transport; is a nucleotide transmembrane transport
